MP:0009283 decreased gonadal fat pad weight
Mus musculus, Enrichr library MGI Mammalian Phenotype 2017

Set type: genes associated with a phenotype

Genes (32):
Angptl3, Gcgr, Rbl1, Asah1, Ncor1, Plvap, Phf2, Prcp, Adipor2, Pparg, Samd4, G0s2, Ppargc1b, Gfra2, Rbm38, Bag3, Sik3, Fto, Chrm3, Mbd5, Gpam, Pgf, Slc2a4, Sh3pxd2b, Arrdc3,
Bscl2, Mapk8, Cidec, Eif4ebp1, Pnrc2, Pde3b, Lepr
